Gene list: Seizures
Species: Homo sapiens
Database: Enrichr library DisGeNET
Set type: genes associated with a disease
Resource: https://www.disgenet.org

Genes (1171):
MT-TL1, POMGNT1, PIK3CD, FMR1, CRMP1, CHKB, TSC1, ALB, ERCC6, NPY5R, RSRC2, COX6B1, ZNF592, NSD2, PGK1, TIMP1, LYST, AFF2, TUBB2B, COL18A1, ZNF804A, TNF, PROC, OTUD6B, GABRA1,
GFM1, PSPH, APP, GLA, POLA1, MLH1, TMEM126B, NDUFAF1, AMER1, BORCS5, MAPK10, SLAMF1, ADIPOQ, UBQLN1, SIGMAR1, NDUFS6, OPHN1, GK, IL12B, PQBP1, CA8, COL4A2, STIL, GAL, TRIM3,
COX20, SEC24D, PAX5, PEX5, IDH1, MLX, GRM2, PACS1, GFAP, CREB1, PLAT, SLC6A19, SIX3, GSPT2, NR1I2, COX14, MEN1, PDGFB, SSR4, BCS1L, PPP2R5D, GYS2, AP4B1, NDUFA2, SLC27A4,
MTRR, UCP2, KDM5C, ERCC5, TRDN, BCL10, PKD2L1, GLYCTK, CD40, DPYD, HGFAC, NAGLU, PIGL, NDUFAF2, KRIT1, EFHC1, ASPNAT, PRPS1, NDUFA12, XPR1, KCNQ1, SPINK5, IFNB1, ADRA1B, NLRP1,
CRX, GC, MMADHC, NUP107, PEX14, RBL2, GNAQ, NRN1, AP4E1, PLD2, ATR, TTR, DMBX1, NRAS, PRKN, HEMGN, MMAA, PEX16, RAB18, HDAC4, SCN8A, CHRNB4, SOX2, SETBP1, STAMBP,
FUCA1, D2HGDH, NPC1, MMACHC, TBCK, FASTKD2, DOLK, GCSH, IDH2, HESX1, ACTB, MUL1, WDR73, ALDOB, SLC1A1, PSEN2, PRMT7, COQ9, PCK1, HCCS, CHRNA3, LAGE3, SERPINA1, CCL23, POMC,
SPG7, HABP2, CDKL5, AKT2, SGCE, POLG, FA2H, TSFM, LMBRD1, P2RX2, PTS, GRIA3, SUOX, L2HGDH, RECQL4, CLN8, CNTN2, ASL, GHSR, VLDLR, PTEN, HMBS, ERCC2, SESN2, PROKR2,
EGR4, ERCC8, PSEN1, SLC8A3, KCNT1, RNF41, RTTN, CDK20, HMGB1, GSTO1, IRX3, BCL11B, AP1S2, LARGE1, FGF13, RAD51, OXT, NRXN1, ADAMTS3, DAOA, CTBP1, SRGAP3, RPIA, BACE1-AS, BCL2,
CYP2C19, LMAN2L, COX15, KAT14, PIEZO2, COA7, POMT1, ITGB6, CHAT, ADK, SLC30A1, ATRX, TNS1, RPS19, CHRNA5, CC2D2A, EIF2B5, HNF4A, GMPPB, NDUFA10, TNFRSF1B, RPE65, NGF, GABRA5, EPCAM,
MED12, HSD17B10, CTRL, ACTA2, NONO, NMNAT1, MAN1B1, SYN1, SLC17A7, NCAM1, NDUFA1, PDP1, NDUFA9, PDX1, MLH3, PPM1B, ADGRG1, ABCB6, RFT1, TBCD, MYO16, HNF1A, BCOR, TARDBP, SLC35A3,
GM2A, AASS, DRD3, KCNA3, SCO2, IL6, CD96, RAB39B, SYT14, CNTNAP2, ASIC4, NDUFAF4, SYNJ1, B3GLCT, MIR34A, B4GAT1, AMPH, ALAD, MGAT2, RBFOX3, ADRB2, ACADM, IKBKG, MYH3, COG6,
ECT, STT3B, ATXN10, FAM111A, MIR301A, HGSNAT, CPT2, BRAF, FAAH, B3GALNT2, DHCR24, SDHAF1, UQCC2, TULP1, CCK, RBFOX1, DCAF7, ADAM23, GNB3, GBA1, IL27, KRAS, SLC12A6, COG2, COQ2,
ALDH5A1, DYRK1A, AP3D1, NUBPL, CLDN16, ACO2, TP53, RELN, GNB1, DPAGT1, NDP, RNU4ATAC, LMNB2, ZBTB20, ROS1, GRIA4, ANK1, STT3A, ALDH4A1, PEX12, NDUFS7, SOX10, AFG2A, CNNM2, FIG4,
HECW2, GHRL, MAPT, SLC20A2, FOLR1, EXT2, CNR1, L1CAM, FARS2, CREM, OCRL, IVD, CACNA1H, UGT8, BRD2, PSAT1, GABBR1, TGDS, ALG1, SH2B1, ARHGEF9, MT3, PEX26, HLA-B, CASR,
KLHL15, EDN1, PROX1, HEPACAM, KCNA1, SLC6A2, LIAS, ARID1B, CCND1, NELFA, PRRT2, PCDH19, GRIN2D, ALG3, EIF2B2, SURF1, GIPC3, MPDZ, SPATA7, GLB1, ATXN2, SMAD4, FGFRL1, ABCC2, COQ8B,
KCNQ2, KCNK2, SOX11, CYP11A1, UGT1A1, OTX1, HTR1A, DLD, ATP6V1E1, SV2A, TREX1, GOSR1, CPA6, FLNA, TPP1, ADORA2A, ATP8A2, SLIT2, TIMMDC1, MAF, MAPK3, ZNHIT3, DYNC1H1, FXYD2, PMEL,
SCN1A, DNALI1, LAMA2, NDUFS2, ELP4, SLC12A2, CLN5, ACADSB, HLCS, EBP, NADK2, TWNK, TLX2, MATN4, NES, CNTN4, MECP2, KAT6B, RAI1, ABCC8, SUMF1, GMPPA, VPS51, TLR4, DNAH7,
PHF21A, PAM, SLC6A3, SOX3, ASXL1, CIZ1, FKRP, OPRM1, SLC1A2, MAP2K1, SEZ6L, AGA, MIR146A, CTC1, CASP3, FAN1, MCPH1, GRIA2, GNAS, COQ8A, UBA5, PGR, AHSG, ATG7, PPT1,
DPM2, NR4A2, HIP1, ATP6V0A2, EFTUD2, HEXA, APOBEC3C, QARS, MTM1, HIBCH, PIK3CB, SYNGAP1, TUBA3E, PDYN, CENPE, EDN3, IL1RN, PEX19, SLC1A3, DNM1L, SLC25A20, CLN6, NOS2, SLC12A1, ARX,
SEZ6L2, ALDH7A1, DDOST, MIPEP, BRCA2, ATP2A2, PIK3R2, TSEN15, TOMM40, RET, ATP1A2, CUL4B, PEX6, DMP1, TUBA8, NEXMIF, PIGG, MIR196B, LARS1, ATP1A3, PMS1, TACO1, ACAN, CYP27A1, FGF23,
SLC13A5, SPTAN1, MBTPS2, PEX2, SMARCA2, MPI, NPY2R, PRODH, DEPDC5, GPR37L1, NRN1L, IL1A, ATM, MDH2, VPS13B, CALB1, PPP1R15B, GCM2, MTHFR, GRM8, KIF4A, AKT3, PDGFRB, CAT, ZDHHC15,
SCN3A, CHRM1, OFD1, SLC2A1, PDE10A, TUBA1A, KANSL1, NFIA, NRP2, GALE, ASPA, SYN3, RDH12, GLRX5, MT-TF, HNRNPU, NAA10, OTC, IFT140, PNPO, ALDH3A2, PLPPR1, NALCN, TAC1, KCNAB2,
RUBCN, BCKDHB, SOD1, DOCK6, BCL2L1, ASNS, ALG2, MMP9, KCNC1, HPD, MAPRE2, PRNP, ECM1, RBM8A, FLAD1, SLC8A1, GRIN2B, SZT2, POMT2, BCKDHA, SLC6A1, FRG1, ENG, AMELX, MAPK1,
ASIC2, IQSEC2, BDNF, NPFF, PIGN, ARHGAP31, MTOR, SERPINI1, KCNA2, SHANK3, STRADA, RHD, GUCY2D, SSTR2, EEF1A2, LARS2, TUBB2A, ANKLE2, GRIA1, ALG11, TGFBR2, AMT, SLC46A1, APOE, GPT,
ARHGEF7, MGP, GRM3, C20orf181, SCN1B, PIGM, COL4A1, NOLC1, APBB1, RNF125, CACNA1A, ACE, RPL10, PEX3, FBXL4, DENR, PNKP, PAH, IFNA13, KCNE1, TRH, SRPK2, VPS53, REST, FAR1,
FGFR1, KLHL7, CCND2, TREM2, NAGS, PIK3CA, EIF2S3, DPT, BAIAP2, CACNA1C, TGFBR3, MT-TS1, TXN2, ABCD1, COX8A, TMTC3, KCNJ1, CASQ2, CABIN1, VPS13A, TUBGCP4, NDE1, FGF2, FBP1, BCL2A1,
SLC30A3, SDHD, SGSM3, HNRNPH2, NLGN4X, MOCS1, BACE1, SPG11, DBA2, AGT, SOD2, PCCA, YWHAE, PLK3, SMR3A, FKTN, MBD2, GABBR2, PITX2, ADAM22, TBC1D24, CHRNB2, ASPM, MBD5, NDUFV2,
COX10, GRM4, BOLA3, IL1B, SST, CCDC88C, ARID2, ARF6, DRD2, IQCB1, NOS1, NGFR, CRB2, IMPA1, CCDC88A, ADM, GRIN2C, IDS, LCA5, TRPM6, AIPL1, GABRA4, SLC29A1, EPG5, ANKRD11,
KCNH2, MRPS22, SCN10A, SLC25A1, CAMKMT, ANGPT2, EPHB2, ETHE1, INS, LAMC2, DBT, SUCLA2, UGGT1, SEPSECS, PEX11B, TCF4, INO80, PLA2G1B, DPYS, LGI1, CPS1, AKT1, ANKH, HIC1, LETM1,
SCN11A, GAD2, NDUFA11, CHD2, GJA1, HCN1, NDUFB3, ANKS1B, SLC35A2, SLC12A5, CNKSR1, MPDU1, TSEN54, C12orf57, RERE, TBCE, AP4S1, FOXG1, CHRNA4, NACC1, PVALB, NIPBL, PCNX2, FTO, ALG13,
KIF2A, DRD1, RRM2B, FOS, CISD2, PCDHB4, AAAS, PHF6, GLUL, FOXRED1, BICD2, TSEN2, TMED5, MSH6, 1-FEB, KCNJ11, TNFRSF1A, P2RX4, DGUOK, NDUFB11, PAFAH1B1, LMO3, NOTCH3, NRG1, GALC,
RINT1, RD3, GPHN, BRAT1, MDM2, PDHX, NDUFAF6, TUBG1, ESR1, MTR, SCN2A, MYOCD, PTF1A, SYN2, CRB1, PRDM16, TP53RK, ALG6, ADAMTSL2, EP300, LRAT, KDM6A, NDUFB9, GNG3, GLI3,
MANBA, CYP2D6, MT-ATP6, PURA, TCIRG1, JAM3, RBSN, HTR1B, AVPR2, NDUFS1, CACNA1I, OCLN, RPS6KA3, DLX5, EIF2B4, NEU1, RPGRIP1, MT-TN, CA7, PLD1, MAGI2, ADSL, WFS1, WASF2, ACOX1,
MT-TK, RNF213, NAXE, SLC6A8, BRAP, SNRPN, NSD1, COA8, GRM7, APEX1, ABCA7, TPSG1, CREBBP, GRM5, FN1, PTCH1, ARG1, PET100, CBS, DCX, BCHE, PEX13, ANGPT1, GLDC, LY6E,
TOP1, SNORD118, TK2, DAPK2, DGKD, KIF5C, TOE1, PMM2, SC5D, CTSF, SLC17A5, CPOX, BCAP31, NPY, MSX2, BCKDK, CPT1A, SCN9A, HGF, ISYNA1, GAD1, MAPK8IP3, HTT, LEP, GABRB3,
GABRG2, COA5, PC, TBX1, ACY1, ADGRV1, SESN3, OPRK1, LFS3, PRICKLE2, MCCC1, JRK, CKAP2L, TBP, RAB27A, DNAJC6, COL3A1, ARSD, SNX14, WDR62, NDUFS8, MSH2, STX1B, DECR1, MFF,
BSCL2, STK38, CDK5, DDIT3, MFSD2A, AMPD2, TSC2, CHRNA2, ALDH18A1, EZH2, CLU, KCNQ3, GRIK1, USP14, IMPDH1, CSF2, ABCB1, BMI1, TGM2, NTNG1, SLITRK3, SMARCE1, GCK, AQP2, MED17,
GNS, SRF, PSMD10, NDUFAF3, PEX1, ARNT2, GRIN1, PIGY, DHCR7, NT5E, CINP, SLC12A3, GREM1, CBLL2, PMCH, GDF6, NDUFV1, IFNG, MYO5A, CNKSR2, NAGA, EIF2B1, TBR1, PTGS2, PHGDH,
PEX7, DNM1, STXBP1, CEP290, FAT4, JAK2, PCCB, QDPR, ARCN1, INSR, CTSD, EGR3, UBE2A, SETD2, ACVRL1, FADD, RARS2, PLG, ADNP, ADA2, TSPEAR, PIK3CG, NFKB1, OTX2, KCTD3,
SATB2, PAX2, MGAT1, ASCL1, HOMER1, ATF2, MEFV, HRAS, GABRD, SRGAP1, MPP4, MIB1, PTH, PCLO, SGSH, HYCC1, GLI2, EML1, AUTS2, TIMP4, ABAT, MT-TP, PCYT1A, MT-TI, ARSA,
GNE, SNIP1, ACAT1, EIF2B3, SLC6A9, ERCC1, CHRNA7, PPP2R1A, PSAP, CXCL9, TPRKB, RALBP1, UBE3A, NPFFR1, TYROBP, SUCLG1, TDP2, MAP1B, BTD, CYP1A1, PIGT, HTC2, SMARCB1, MOGS, ZBTB18,
ESCO2, DPM1, PREPL, TRAPPC11, MCTP2, MVK, LAMB1, MLC1, ATP6V1A, SCN5A, CTNNB1, NDUFS4, MLYCD, OSGEP, TFAP2A, CLIC2, CCM2, MIR132, SLC3A1, AIMP1, FGFR3, SMC1A, UTRN, GLRA1, SHH,
KCNJ10, AP4M1, EARS2, NPFFR2, SKI, WDR81, PLA2G6, FGFR2, KCNB1, SPR, PRKCD, GRIN2A, CASK, RYR2, NPC2, NDUFS3, ACTG1, OSR1, PGAP3, PTPN23, MCCC2, DUSP6, FCGR3A, GJB1, WDR45,
ASS1, ELFN1, FLCN, ARFGEF2, HIVEP1, GNAO1, NDUFAF5, NIN, KCNH1, SGPL1, FOXO4, PANX1, IL10, PRICKLE1, ALX4, MEF2C, SDHA, SMS, PMS2, ZSWIM6, PLK4, HSPA4, HSPD1, PDHA1, ACADS,
PDIA2, KCNJ13, NSDHL, WWOX, DBH, P4HB, CXCL10, FRRS1L, PRF1, PAK3, SMARCA4, CRH, GAMT, CLN3, EGF, TUBGCP6, UBB, KMT2D, CCBE1, MGMT, CYP2C9, ALG9, NIPA1, SLC19A3, PIGV,
GCH1, CPLX1, ERMARD, DIAPH1, SCO1, CSTB, AQP4, GUF1, ATP7A, ROGDI, ATIC, PPP3CA, USP9X, MC2R, TESC, ARID1A, SORL1, SLC25A12, KCND2, SNHG14, ATP5F1A, DHX30, GATA4, MIR134, S100B,
PHOX2B, ALPL, GSS, ACHE, RAB3GAP1, GABRB1, SLC24A1, PADI1, ASCC1, HMGCS2, PEX10, PDCD10, HSD17B4, GJC2, DGKE, CTSA, NR1H2, KIF5B, RMND1, SRGAP2, GRIK2
